GOMF_PYRIMIDINE_NUCLEOTIDE_SUGAR_TRANSMEMBRANE_TRANSPORTER_ACTIVITY
Mus musculus, MSigDB 2026.2.Mm, GO molecular function

pyrimidine nucleotide-sugar transmembrane transporter activity

Exact source: GO:0015165

Members (12):
Slc35b1 Slc35b4 Slc35d2 Slc35d1 Slc35a1 Slc35g3 Slc35a5 Slc35d3 Slc35a2 Slc35a4 Tmem241 Slc35a3
